GO term: negative regulation of inflammatory response to wounding
Species: Bos taurus
Database: Gene Ontology annotations
Description: Any process that stops, prevents, or reduces the frequency, rate or extent of the inflammatory response to wounding.
Identifier: GO:0106015
Parent terms: is a negative regulation of inflammatory response; is a regulation of inflammatory response to wounding; is a negative regulation of response to wounding
Regulates: negatively regulates inflammatory response to wounding
Aspect: biological process
Evidence codes: IEA electronic annotation

Genes annotated directly (3):
- STAT3 (signal transducer and activator of transcription 3): involved in, IEA
- EXTL3 (exostosin like glycosyltransferase 3): involved in, IEA
- IL17A (interleukin 17A): involved in, IEA
